Relations of Homo sapiens HSP90AA1 in curated interaction databases, through Pathway Commons (part 2 of 2)

HSP90AA1 interacts with MDH1 (BioGRID) [PMID 16263121]; MDM2 (BioGRID) [PMID 15001356, 15001357, 20540933, 24147044]; MDM4 (BioGRID) [PMID 22939624]; MEN1 (BioGRID) [PMID 35850772]; MEPCE (BioGRID) [PMID 29845934]; MERTK (BioGRID) [PMID 22939624]; MET (BioGRID) [PMID 21325980, 26517842]; METTL14 (IntAct/BioGRID) [PMID 29507755]; METTL18 (BioGRID) [PMID 23349634]; METTL22 (BioGRID) [PMID 23349634]; METTL3 (IntAct/BioGRID) [PMID 29507755]; MGMT (BioGRID) [PMID 16226712]; MID1 (BioGRID) [PMID 18172692]; MIF (BioGRID) [PMID 22271573]; MINK1 (BioGRID) [PMID 22939624]; MIS12 (BioGRID) [PMID 20404110, 36269765]; MKKS (BioGRID) [PMID 18094050]; MKX (BioGRID) [PMID 22939624]; MLF2 (BioGRID) [PMID 19875381]; MME (IntAct) [PMID 15047060]; MMP2 (IntAct/BioGRID/HPRD) [PMID 15146192]; MOB3C (BioGRID) [PMID 37536630]; MOS (IntAct/BioGRID) [PMID 22939624, 25036637, 32707033]; MRE11 (BioGRID) [PMID 16982765]; MS4A2 (HPRD) [PMID 19356729].
HSP90AA1 interacts with MST1R (BioGRID) [PMID 16740632]; MT-RNR2 (HPRD) [PMID 16583711]; MTA2 (IntAct/BioGRID) [PMID 31980649]; MTHFD1 (BioGRID) [PMID 16263121]; MTOR (BioGRID) [PMID 34171383]; MTREX (IntAct/BioGRID) [PMID 26496610]; MTRNR2L1 (BioGRID) [PMID 16583711]; MUC1 (BioGRID) [PMID 16158055]; MUSK (IntAct/BioGRID) [PMID 22939624, 25036637]; MYC (BioGRID/HPRD) [PMID 12644583, 28914785, 29467282, 35013218, 36424410]; MYCN (BioGRID) [PMID 35013218]; MYG1 (BioGRID) [PMID 16263121]; MYH9 (BioGRID) [PMID 16263121, 35831314]; MYL12A (IntAct) [PMID 15047060]; MYL6 (IntAct) [PMID 15047060]; MYLK2 (IntAct/BioGRID) [PMID 19875381, 22939624, 31980649]; MYLK3 (BioGRID) [PMID 22939624]; MYLK4 (IntAct/BioGRID) [PMID 22939624, 26186194, 28514442, 32707033, 33961781]; MYO3B (IntAct/BioGRID) [PMID 22939624, 32707033]; MYOCD (BioGRID) [PMID 19237536]; MYOD1 (BioGRID/HPRD) [PMID 1406681]; NAA40 (BioGRID) [PMID 33916271]; NANS (BioGRID) [PMID 16263121]; NAPA (IntAct) [PMID 28877994]; NAPG (IntAct) [PMID 28877994].
HSP90AA1 interacts with NBN (BioGRID) [PMID 16982765]; NCBP2 (IntAct) [PMID 32960270]; NCL (IntAct/BioGRID) [PMID 15047060, 22939629]; NDN (IntAct/BioGRID) [PMID 32529326]; NDRG1 (IntAct/BioGRID/HPRD) [PMID 17220478, 19682504]; NDUFAF2 (BioGRID) [PMID 33961781]; NEDD8 (IntAct/BioGRID) [PMID 21145461]; NEFL (HPRD) [PMID 16049941]; NEIL3 (BioGRID) [PMID 31980815]; NEK11 (IntAct/BioGRID) [PMID 22939624, 32707033]; NEK4 (IntAct/BioGRID) [PMID 25798074, 32707033]; NEK8 (IntAct/BioGRID) [PMID 22939624, 32707033]; NEK9 (BioGRID) [PMID 22939624]; NES (IntAct/BioGRID) [PMID 26496610]; NFE2L2 (BioGRID) [PMID 35088844]; NFIC (BioGRID) [PMID 22939624]; NFKB2 (IntAct) [PMID 14743216]; NFKBIB (IntAct/BioGRID) [PMID 14743216, 35831314]; NFKBIE (IntAct) [PMID 14743216]; NFRKB (BioGRID) [PMID 22939624]; NHLRC1 (BioGRID) [PMID 22939624]; NIPBL (BioGRID) [PMID 31010829]; NIPSNAP2 (HPRD) [PMID 16212417]; NLRP12 (IntAct/BioGRID) [PMID 17947705, 25036637]; NLRP2 (BioGRID) [PMID 17435760].
HSP90AA1 interacts with NLRP3 (BioGRID) [PMID 17435760]; NLRP4 (BioGRID) [PMID 17435760]; NMNAT2 (BioGRID) [PMID 27254664]; NOD1 (IntAct/BioGRID/HPRD) [PMID 16083881, 17420470, 17435760, 25036637]; NOS1 (HPRD) [PMID 11284722]; NOS2 (BioGRID) [PMID 12855682, 23438482]; NOS3 (BioGRID/HPRD) [PMID 11425855, 11744239, 11988487, 12124224, 12676772]; NOX5 (BioGRID) [PMID 23023377]; NPAS2 (BioGRID/HPRD) [PMID 9079689]; NPC2 (HPRD) [PMID 14743216]; NPHP4 (IntAct/BioGRID) [PMID 26638075]; NPM1 (IntAct/BioGRID) [PMID 15047060, 23402259]; NPRL2 (BioGRID) [PMID 22939624]; NR1H3 (BioGRID) [PMID 22939624]; NR1I2 (BioGRID) [PMID 22939624, 35053380]; NR1I3 (BioGRID) [PMID 22939624, 24224465, 29101097]; NR2C2 (BioGRID/HPRD) [PMID 14743216, 22939624, 30463901]; NR3C1 (IntAct/DIP/BioGRID/HPRD) [PMID 8089152, 8139547, 8621522, 8645634, 8898375, 9195923 and 21 more]; NR3C2 (BioGRID/HPRD) [PMID 9392437, 22939624]; NSF (HPRD) [PMID 16049941]; NSL1 (BioGRID) [PMID 20404110]; NTRK1 (IntAct/BioGRID) [PMID 20663926, 22939624, 25921289, 35384245]; NTRK2 (BioGRID) [PMID 22939624]; NTRK3 (BioGRID) [PMID 22939624]; NUAK2 (IntAct/BioGRID/HPRD) [PMID 16306228, 22939624].
HSP90AA1 interacts with NUDC (IntAct/BioGRID) [PMID 19875381, 20675372]; NUDCD2 (IntAct/DIP/BioGRID) [PMID 20133715, 32665550]; NUDCD3 (IntAct/BioGRID) [PMID 19875381]; NUMA1 (BioGRID) [PMID 16263121]; NXF1 (BioGRID) [PMID 22658674]; OCRL (IntAct) [PMID 25107275]; OGA (BioGRID) [PMID 22863883]; OGT (BioGRID) [PMID 32994395, 35831314]; OTUB1 (IntAct) [PMID 26752685]; OVOL2 (BioGRID) [PMID 35896951]; P4HA1 (BioGRID) [PMID 31536960]; P4HB (BioGRID) [PMID 26344197]; PABPC1 (IntAct) [PMID 26184334]; PABPN1 (BioGRID) [PMID 26414348]; PACRG (BioGRID) [PMID 14532270]; PAFAH1B1 (IntAct/DIP/BioGRID) [PMID 20133715, 20675372]; PAGE4 (BioGRID) [PMID 32698014]; PAK1 (IntAct/BioGRID) [PMID 20936779]; PAK6 (BioGRID) [PMID 22939624]; PAN2 (BioGRID) [PMID 23398456]; PASK (BioGRID) [PMID 22939624]; PATL1 (IntAct) [PMID 26184334]; PCBP1 (IntAct/BioGRID) [PMID 26186194, 28514442, 33961781]; PCDH7 (BioGRID) [PMID 36762613]; PCGF1 (BioGRID) [PMID 22939624].
HSP90AA1 interacts with PCGF3 (BioGRID) [PMID 22939624]; PCGF6 (BioGRID) [PMID 22939624]; PCM1 (BioGRID) [PMID 22939624]; PDGFRB (IntAct/BioGRID) [PMID 22939624, 25036637, 33961781]; PDIK1L (IntAct/BioGRID) [PMID 22939624, 28514442, 32707033, 33961781]; PDK2 (IntAct/BioGRID) [PMID 32707033]; PDK3 (IntAct/BioGRID) [PMID 32707033]; PDK4 (IntAct/BioGRID) [PMID 32707033]; PDPK1 (HPRD) [PMID 11779851]; PDRG1 (IntAct/BioGRID) [PMID 21360678]; PER2 (BioGRID) [PMID 35122331]; PFDN2 (BioGRID) [PMID 35831314]; PGAM1 (HPRD) [PMID 16049941]; PGK1 (BioGRID) [PMID 16263121]; PGR (IntAct/DIP/BioGRID) [PMID 9178755, 18620420, 33846359]; PHB1 (IntAct/BioGRID) [PMID 15047060, 27025967]; PHGDH (IntAct) [PMID 28877994]; PHKA1 (BioGRID) [PMID 33961781]; PI4K2A (BioGRID) [PMID 21330372]; PI4K2B (BioGRID) [PMID 21330372]; PIH1D1 (BioGRID) [PMID 19875381, 28515276]; PIK3C3 (BioGRID) [PMID 23569248]; PIK3R2 (BioGRID) [PMID 35271311]; PIM1 (BioGRID/HPRD) [PMID 11237709, 15798097]; PIM2 (IntAct/BioGRID) [PMID 22939624, 32707033].
HSP90AA1 interacts with PIM3 (BioGRID) [PMID 22939624]; PINK1 (BioGRID) [PMID 18003639, 18359116, 21151955, 22939624, 28438176, 31300519 and 1 more]; PIPOX (HPRD) [PMID 16212417]; PIWIL1 (IntAct) [PMID 25036637]; PIWIL2 (IntAct/BioGRID) [PMID 22848678, 25036637]; PIWIL4 (IntAct) [PMID 14749716, 25036637]; PKM (BioGRID) [PMID 16263121, 31273033, 35831314]; PKN1 (BioGRID) [PMID 22939624]; PKN2 (IntAct/BioGRID) [PMID 22939624, 25036637]; PKN3 (IntAct/BioGRID) [PMID 32707033]; PLA2G4A (BioGRID) [PMID 35271311]; PLAAT4 (BioGRID) [PMID 19234166]; PLCE1 (IntAct/BioGRID) [PMID 19875381]; PLEKHA4 (BioGRID) [PMID 31091453]; PLEKHA7 (IntAct) [PMID 28877994]; PLG (BioGRID) [PMID 31273033]; PMF1 (BioGRID) [PMID 20404110]; POGK (BioGRID) [PMID 22939624]; POLH (BioGRID) [PMID 20129057]; POLR2E (IntAct/BioGRID/HPRD) [PMID 16212417, 19875381, 21360678]; POU2F1 (BioGRID) [PMID 27465491]; PPARA (BioGRID/HPRD) [PMID 12482853, 12962497]; PPARD (BioGRID) [PMID 12962497, 22939624]; PPARG (BioGRID) [PMID 30699358]; PPIA (HPRD) [PMID 16049941].
HSP90AA1 interacts with PPID (IntAct/BioGRID/HPRD) [PMID 9195923, 10642522, 12145316, 20188096, 20661446, 21146485]; PPIE (BioGRID) [PMID 27684187]; PPIL2 (BioGRID/HPRD) [PMID 15189447]; PPP2R1A (IntAct/BioGRID) [PMID 18172692, 19875381]; PPP2R2B (IntAct) [PMID 19156129]; PPP5C (BIND/IntAct/BioGRID/HPRD) [PMID 9195923, 10400612, 15383005, 15664193, 16531226, 19740745 and 10 more]; PPP6C (BioGRID) [PMID 27684187]; PPP6R3 (BioGRID) [PMID 22863883]; PPT1 (BioGRID) [PMID 26217791]; PRAG1 (BioGRID) [PMID 22939624]; PRDM1 (BioGRID) [PMID 22939624]; PREB (BioGRID) [PMID 22939624]; PRKAA1 (IntAct/BioGRID/HPRD) [PMID 16306228, 22939624, 23455922]; PRKAA2 (BioGRID) [PMID 22939624]; PRKAB1 (HPRD) [PMID 16306228]; PRKAB2 (IntAct/HPRD) [PMID 16306228, 24625528]; PRKACA (IntAct/BioGRID) [PMID 23455922, 31189917, 32814053]; PRKACB (IntAct/BioGRID) [PMID 22939624, 23455922, 25036637]; PRKACG (IntAct/BioGRID) [PMID 32707033]; PRKAG1 (HPRD) [PMID 16306228]; PRKCA (BioGRID/HPRD) [PMID 19356729, 22939624]; PRKCB (BioGRID) [PMID 22939624]; PRKCD (BioGRID/HPRD) [PMID 19356729, 20395553]; PRKCE (IntAct/BioGRID) [PMID 20558438, 22939624, 31980649]; PRKCG (IntAct/BioGRID) [PMID 22939624, 31980649].
HSP90AA1 interacts with PRKCH (BioGRID) [PMID 22939624]; PRKCI (IntAct/BioGRID) [PMID 14676191, 22939624]; PRKCQ (BioGRID) [PMID 22939624]; PRKCSH (BioGRID) [PMID 35831314]; PRKCZ (IntAct/BioGRID) [PMID 20936779, 22939624, 29491746]; PRKD1 (BioGRID) [PMID 22939624]; PRKD2 (BioGRID) [PMID 22939624]; PRKDC (BioGRID/HPRD) [PMID 2507541, 16263121]; PRKG2 (BioGRID) [PMID 22939624]; PRKN (IntAct/BioGRID) [PMID 14532270, 22939624, 24244333, 25959826, 32929329, 35256949 and 1 more]; PRKX (IntAct/BioGRID) [PMID 22939624, 32707033]; PRMT1 (BioGRID) [PMID 34728620]; PRMT5 (BioGRID) [PMID 17409432]; PRNP (BioGRID) [PMID 28900035]; PRP4K (IntAct/BioGRID) [PMID 26496610]; PRPF19 (BioGRID) [PMID 22939624]; PRPF8 (IntAct/BioGRID) [PMID 19875381, 28515276]; PRR14L (IntAct/BioGRID) [PMID 19875381]; PRUNE2 (IntAct) [PMID 32814053]; PSAT1 (BioGRID) [PMID 16263121]; PSKH1 (IntAct/BioGRID) [PMID 22939624, 32707033]; PSKH2 (IntAct/BioGRID) [PMID 22939624, 25036637, 26186194, 32707033, 33961781]; PSMA3 (BioGRID) [PMID 22079093]; PSMB5 (BioGRID) [PMID 16263121]; PSMD1 (BioGRID) [PMID 16263121].
HSP90AA1 interacts with PSMD10 (BioGRID) [PMID 24338975]; PSMD14 (BioGRID) [PMID 35530310]; PSMD4 (BioGRID) [PMID 27114451]; PTBP3 (IntAct) [PMID 22575643]; PTDSS2 (BioGRID) [PMID 35271311]; PTEN (BioGRID) [PMID 21532586]; PTGDR (BioGRID) [PMID 24493589]; PTGDS (IntAct/BioGRID) [PMID 24493589]; PTGES3 (IntAct/DIP/BioGRID/HPRD) [PMID 8114727, 9261129, 9817749, 10197982, 10642522, 10811660 and 31 more]; PTK2 (BioGRID) [PMID 22939624]; PTK2B (BioGRID) [PMID 22939624]; PTK6 (IntAct/BioGRID) [PMID 22939624, 31980649]; PTP4A2 (BioGRID) [PMID 36300783]; PTPRF (BioGRID) [PMID 25458010]; QARS1 (IntAct/HPRD) [PMID 10913161]; QKI (BioGRID) [PMID 22939624]; RAB40A (BioGRID) [PMID 22939624]; RABGAP1 (BioGRID) [PMID 35831314]; RACK1 (IntAct) [PMID 15047060]; RAD21 (BioGRID) [PMID 22145905]; RAD50 (BioGRID) [PMID 16982765]; RAD51 (IntAct/BioGRID) [PMID 25640309]; RAD52 (BioGRID) [PMID 19338310]; RAF1 (BIND/IntAct/BioGRID/HPRD) [PMID 8408024, 8962087, 15618521, 16093354, 16330544, 16335536 and 16 more]; RAG1 (BioGRID) [PMID 22939624].
HSP90AA1 interacts with RALBP1 (BioGRID) [PMID 12621024]; RAMAC (IntAct/BioGRID) [PMID 26496610]; RAN (IntAct) [PMID 15047060]; RAPSN (BioGRID) [PMID 22939624]; RARA (BioGRID) [PMID 23402259]; RARS1 (HPRD) [PMID 10913161]; RB1CC1 (BioGRID) [PMID 34226595]; RBBP4 (BioGRID/HPRD) [PMID 12670868, 35831314]; RBBP7 (BioGRID/HPRD) [PMID 12670868, 35831314]; RBCK1 (BioGRID) [PMID 23912458]; RBM39 (BioGRID) [PMID 28302793]; RBMX (HPRD) [PMID 10913161]; RC3H2 (BioGRID) [PMID 30209976]; RCAN1 (BioGRID) [PMID 19716405]; RCBTB1 (BioGRID) [PMID 22939624]; RCBTB2 (BioGRID) [PMID 22939624]; RECQL4 (BioGRID) [PMID 29229926]; RELA (IntAct) [PMID 14743216]; REST (IntAct) [PMID 31361762]; RET (BioGRID) [PMID 22939624]; REV1 (BioGRID) [PMID 21690293]; RFWD3 (BioGRID) [PMID 22939624]; RGS11 (BioGRID) [PMID 22939624]; RGS6 (BioGRID) [PMID 22939624]; RGS7 (BioGRID) [PMID 22939624].
HSP90AA1 interacts with RHOBTB1 (BioGRID) [PMID 22939624]; RHOBTB2 (BioGRID) [PMID 24608665, 26517842]; RHOBTB3 (BioGRID) [PMID 26215701]; RIN3 (IntAct/BioGRID) [PMID 32552912]; RIOK1 (BioGRID) [PMID 21081503]; RIPK1 (IntAct/BioGRID/HPRD) [PMID 10744744, 14743216, 16968706, 22939624]; RIPK2 (IntAct) [PMID 14743216]; RIPK3 (IntAct) [PMID 14743216]; RIPK4 (IntAct/BioGRID) [PMID 26972000, 29435596, 33961781]; RIPPLY3 (IntAct) [PMID 35914814]; RNF10 (BioGRID) [PMID 22939624]; RNF111 (BioGRID) [PMID 22939624]; RNF114 (BioGRID) [PMID 21571784]; RNF19B (BioGRID) [PMID 22939624]; RNF31 (BioGRID) [PMID 27545878]; RNF40 (BioGRID) [PMID 22939624]; RNF8 (BioGRID) [PMID 35831895]; ROR1 (BioGRID) [PMID 33370472]; ROR2 (BioGRID) [PMID 22939624]; RPAP3 (IntAct/DIP/BioGRID) [PMID 19875381, 21360678, 24794838, 25036637, 35271311]; RPL11 (IntAct) [PMID 15047060]; RPL17 (BioGRID) [PMID 22939629]; RPL18 (IntAct) [PMID 15047060]; RPL22 (IntAct) [PMID 15047060]; RPL23A (BioGRID) [PMID 22939629].
HSP90AA1 interacts with RPL29 (BioGRID) [PMID 22939629]; RPL3 (BioGRID) [PMID 22939629]; RPL30 (BioGRID/HPRD) [PMID 14743216, 35831314]; RPL32 (BioGRID) [PMID 22939629]; RPL4 (BioGRID/HPRD) [PMID 14743216, 35831314]; RPL5 (BioGRID) [PMID 16263121, 22939629]; RPL6 (BioGRID/HPRD) [PMID 14743216, 35831314]; RPL7 (IntAct/BioGRID) [PMID 15047060, 16263121, 22939629]; RPL7A (IntAct) [PMID 15047060]; RPL8 (HPRD) [PMID 14743216]; RPLP0 (IntAct/BioGRID) [PMID 15047060, 16263121]; RPLP1 (IntAct) [PMID 15047060]; RPN1 (IntAct) [PMID 28877994]; RPRD1B (IntAct) [PMID 28877994]; RPS10 (IntAct) [PMID 15047060]; RPS11 (HPRD) [PMID 14743216]; RPS12 (IntAct) [PMID 15047060]; RPS13 (IntAct/HPRD) [PMID 14743216, 15047060]; RPS15A (BioGRID) [PMID 22939629]; RPS16 (BioGRID) [PMID 22939629]; RPS18 (IntAct) [PMID 15047060]; RPS19 (IntAct) [PMID 15047060]; RPS20 (BioGRID) [PMID 22939629]; RPS24 (IntAct) [PMID 15047060]; RPS27A (BioGRID) [PMID 36497031].
HSP90AA1 interacts with RPS3 (BioGRID) [PMID 16314389]; RPS3A (IntAct/BioGRID/HPRD) [PMID 15047060, 16169070, 16263121, 25416956]; RPS4X (IntAct/BioGRID) [PMID 15047060, 16263121]; RPS6 (BioGRID) [PMID 16263121, 16314389]; RPS6KA1 (IntAct/BioGRID) [PMID 22939624, 23455922, 31980649]; RPS6KA2 (BioGRID) [PMID 22939624]; RPS6KA3 (IntAct/BioGRID) [PMID 22939624, 31980649]; RPS6KA4 (IntAct/BioGRID) [PMID 32707033, 33961781]; RPS6KA5 (BioGRID) [PMID 22939624]; RPS6KA6 (BioGRID) [PMID 22939624]; RPS6KB1 (BioGRID) [PMID 22939624]; RPS6KB2 (BioGRID) [PMID 25324306, 33961781]; RPS6KC1 (BioGRID) [PMID 22939624]; RPS6KL1 (IntAct/BioGRID) [PMID 22939624, 32707033]; RPS7 (IntAct) [PMID 15047060]; RPS8 (IntAct) [PMID 15047060]; RPS9 (IntAct) [PMID 15047060]; RPSA (IntAct/BioGRID) [PMID 15047060, 16263121, 28877994]; RPTOR (BioGRID) [PMID 25940091]; RRBP1 (IntAct) [PMID 28877994]; RRM2 (BioGRID) [PMID 25452130]; RSPRY1 (IntAct) [PMID 28877994]; RUFY1 (BioGRID) [PMID 36282215]; RUNX1T1 (HPRD) [PMID 10076566]; RUVBL2 (BioGRID) [PMID 35271311].
HSP90AA1 interacts with SAFB (IntAct) [PMID 28877994]; SAP30 (BioGRID/HPRD) [PMID 12670868, 35831314]; SBK2 (IntAct/BioGRID) [PMID 32707033]; SCRIB (IntAct/BioGRID) [PMID 19875381]; SDC4 (IntAct) [PMID 28877994]; SEC13 (IntAct) [PMID 28877994]; SEC23A (IntAct) [PMID 28877994]; SEC23B (IntAct) [PMID 28877994]; SEC24C (IntAct) [PMID 28877994]; SEH1L (IntAct) [PMID 28877994]; SEMA7A (IntAct) [PMID 28877994]; SENP3 (BioGRID) [PMID 20924358, 26511642]; SEPHS1 (IntAct) [PMID 28877994]; SEPTIN2 (IntAct) [PMID 28877994]; SEPTIN7 (IntAct) [PMID 28877994]; SERPINA1 (BioGRID) [PMID 31273033]; SERPINA3 (BioGRID) [PMID 31273033]; SERPINA5 (IntAct) [PMID 24388360]; SERPINB5 (BioGRID) [PMID 16049007]; SERPINC1 (BioGRID) [PMID 31273033]; SERPING1 (BioGRID) [PMID 31273033]; SERPINH1 (IntAct) [PMID 28877994]; SET (IntAct/HPRD) [PMID 16212417, 28877994]; SETD1A (IntAct) [PMID 28877994]; SETDB1 (BioGRID) [PMID 22939624].
HSP90AA1 interacts with SF1 (IntAct) [PMID 28877994]; SF3B3 (BioGRID) [PMID 22939624]; SFPQ (IntAct) [PMID 28877994]; SGF29 (IntAct) [PMID 28877994]; SGK1 (BioGRID) [PMID 22939624]; SGK2 (IntAct/BioGRID) [PMID 22939624, 32707033, 33961781]; SGK3 (BioGRID) [PMID 22939624]; SGTA (IntAct/BioGRID) [PMID 12482202, 24753260, 28877994]; SH3GL1 (IntAct) [PMID 28877994]; SH3KBP1 (IntAct) [PMID 28877994]; SH3RF2 (BioGRID) [PMID 22939624]; SHC1 (BioGRID) [PMID 19380743]; SHKBP1 (IntAct/BioGRID) [PMID 28877994, 32600329]; SHMT2 (BioGRID) [PMID 31536960]; SIK3 (IntAct/BioGRID) [PMID 32707033]; SIM1 (BioGRID) [PMID 9020169]; SIM2 (BioGRID) [PMID 22939624]; SIN3A (BioGRID/HPRD) [PMID 12670868, 17210713, 35831314]; SIN3B (HPRD) [PMID 12670868]; SIPA1L3 (IntAct) [PMID 28877994]; SIRT1 (IntAct/BioGRID) [PMID 22542455, 26496610]; SKP1 (BioGRID) [PMID 18818696]; SKP2 (IntAct/BioGRID) [PMID 22939624, 25036637, 31181401]; SLBP (IntAct) [PMID 28877994]; SLC12A3 (BioGRID) [PMID 23482560].
HSP90AA1 interacts with SLC16A11 (IntAct) [PMID 28666119]; SLC25A5 (BioGRID/HPRD) [PMID 16306228, 22939629]; SLC2A4 (BioGRID/HPRD) [PMID 16396496]; SLC34A1 (HPRD) [PMID 11099500]; SLC35B2 (BioGRID) [PMID 35271311]; SLC3A2 (BioGRID) [PMID 33571422]; SLC9A1 (BioGRID) [PMID 27751915]; SLFN11 (BioGRID) [PMID 22939624]; SMG1 (BioGRID) [PMID 20371770]; SMN1 (IntAct) [PMID 28877994]; SMN2 (IntAct) [PMID 28877994]; SMTN (IntAct) [PMID 28877994]; SMYD2 (BioGRID) [PMID 18065756, 22028380]; SMYD3 (BIND/IntAct/BioGRID/HPRD) [PMID 15235609, 26186194, 28514442, 33961781]; SNAI1 (BioGRID) [PMID 29331416]; SNCA (BioGRID) [PMID 19759002, 33049998]; SND1 (BioGRID) [PMID 31536960]; SNRNP200 (IntAct/BioGRID) [PMID 19875381]; SNRNP70 (IntAct) [PMID 28877994]; SNRPE (BioGRID) [PMID 16322212]; SNW1 (IntAct/BioGRID) [PMID 20467437, 28877994]; SNX9 (IntAct) [PMID 28877994]; SOCS1 (IntAct/BioGRID) [PMID 31980649]; SOCS6 (BioGRID) [PMID 22939624]; SORBS1 (IntAct) [PMID 28877994].
HSP90AA1 interacts with SORBS2 (IntAct) [PMID 28877994]; SOX2 (BioGRID) [PMID 21280222]; SP1 (BioGRID) [PMID 16118214, 19245816, 35831314]; SPAG1 (BioGRID) [PMID 35271311]; SPATS2 (BioGRID) [PMID 35271311]; SPDL1 (BioGRID) [PMID 30258100]; SPINT1 (IntAct) [PMID 28877994]; SPOP (BioGRID) [PMID 32905556]; SPRTN (BioGRID) [PMID 33567341]; SPSB1 (BioGRID) [PMID 22939624]; SPSB3 (BioGRID) [PMID 22939624]; SPTAN1 (IntAct/BioGRID/HPRD) [PMID 16049941, 16263121, 28877994]; SPTBN1 (IntAct/BioGRID) [PMID 28877994, 35831314]; SQSTM1 (IntAct/BioGRID) [PMID 28877994, 33545068]; SRC (IntAct/DIP/BioGRID/HPRD) [PMID 1310678, 16844778, 22315411, 28537252, 28877994, 31980649 and 1 more]; SREBF1 (BioGRID) [PMID 22939624]; SRMS (IntAct/BioGRID) [PMID 32707033, 33961781]; SRPK1 (BioGRID) [PMID 22939624]; SRPK3 (BioGRID) [PMID 22939624]; SRRM2 (IntAct) [PMID 28877994]; SRRT (IntAct) [PMID 28877994]; SRSF10 (BioGRID) [PMID 34316707]; SSBP1 (IntAct/BioGRID) [PMID 21360678]; SSR1 (IntAct) [PMID 28877994]; SSR3 (BioGRID) [PMID 22939629].
HSP90AA1 interacts with SSR4 (BioGRID) [PMID 26344197]; SSRP1 (IntAct) [PMID 15047060]; ST13 (IntAct/BioGRID/HPRD) [PMID 9452498, 10642522, 19875381, 22504172]; STARD13 (BioGRID) [PMID 14697242]; STAT2 (BioGRID) [PMID 22939624]; STAT3 (BioGRID/HPRD) [PMID 12559950, 34987637]; STIP1 (BIND/IntAct/BioGRID/HPRD) [PMID 9261129, 9452498, 10642522, 10786835, 11413142, 11877417 and 23 more]; STK11 (IntAct/BioGRID) [PMID 14668798, 14676191, 21860411, 22939624, 25036637, 28514442 and 2 more]; STK25 (IntAct/BioGRID) [PMID 32707033]; STK32A (IntAct/BioGRID) [PMID 32707033]; STK32B (BioGRID) [PMID 22939624]; STK32C (IntAct/BioGRID) [PMID 22939624, 32707033]; STK33 (IntAct/BioGRID) [PMID 22451720, 32707033]; STK35 (IntAct/BioGRID) [PMID 28514442, 32707033, 33961781]; STK36 (BioGRID) [PMID 17054904, 25278022]; STK38 (BioGRID) [PMID 22939624]; STK38L (BioGRID) [PMID 22939624]; STK4 (IntAct) [PMID 23386615]; STOML2 (IntAct) [PMID 28877994]; STON2 (IntAct) [PMID 28877994]; STRADA (BioGRID) [PMID 21860411]; STUB1 (IntAct/DIP/BioGRID/HPRD) [PMID 11146632, 11557750, 12574167, 15001357, 15538384, 16207813 and 31 more]; STXBP1 (HPRD) [PMID 16049941]; STYK1 (IntAct/BioGRID) [PMID 22939624, 32707033, 35384245]; SUDS3 (BioGRID) [PMID 35831314].
HSP90AA1 interacts with SUGT1 (IntAct/BioGRID) [PMID 14761955, 16501598, 17435760, 17466273, 18818696, 19875381 and 2 more]; SUMO2 (BioGRID) [PMID 32786267]; SUPT5H (BioGRID) [PMID 22939629]; SVIL (BioGRID) [PMID 20309963]; SYVN1 (BioGRID) [PMID 34196494]; TAB1 (IntAct/BioGRID/HPRD) [PMID 14743216, 19875381]; TAB2 (IntAct/BioGRID/HPRD) [PMID 14743216, 19875381]; TAB3 (HPRD) [PMID 14743216]; TADA2A (BioGRID) [PMID 22939624]; TANK (HPRD) [PMID 14743216]; TAOK3 (BioGRID) [PMID 22939624]; TAPBP (IntAct) [PMID 26439010]; TAPBPL (IntAct) [PMID 26439010]; TARDBP (BioGRID) [PMID 20804554, 33908654]; TBK1 (IntAct/DIP/BioGRID/HPRD) [PMID 14743216, 16394098, 20628368, 22939624, 29743370]; TBKBP1 (HPRD) [PMID 14743216]; TBX22 (BioGRID) [PMID 22939624]; TCF25 (BioGRID) [PMID 22939624]; TCP1 (BioGRID) [PMID 16263121]; TDRD9 (IntAct) [PMID 25036637]; TEAD2 (BioGRID) [PMID 22939624]; TERF1 (IntAct/BioGRID) [PMID 26496610]; TERF2 (BioGRID) [PMID 19329795]; TERT (BioGRID/HPRD) [PMID 10197982, 11274138, 12586360, 15843522, 19751963, 20959453]; TESK1 (BioGRID) [PMID 22939624].
HSP90AA1 interacts with TESK2 (IntAct/BioGRID) [PMID 22939624, 25036637, 32707033]; TF (BioGRID) [PMID 31273033]; TFCP2 (BioGRID) [PMID 31501420]; TFDP3 (BioGRID) [PMID 22939624]; TFG (HPRD) [PMID 16212417]; TFIP11 (IntAct) [PMID 19875381]; TGFBR1 (BioGRID) [PMID 18591668, 21465483, 22848678]; TGFBR2 (BioGRID) [PMID 18591668, 22848678]; TGM2 (HPRD) [PMID 16212417]; THAP4 (BioGRID) [PMID 22939624]; THBS1 (BioGRID) [PMID 31273033]; TIE1 (BioGRID) [PMID 22939624]; TJP1 (BioGRID) [PMID 18591668]; TLN1 (BioGRID) [PMID 31273033]; TMEM106B (BioGRID) [PMID 33545068]; TMPO (BioGRID) [PMID 28902428]; TNFAIP3 (BioGRID) [PMID 22939624]; TNFRSF1A (HPRD) [PMID 7876093, 10744744]; TNIP2 (BioGRID) [PMID 27609421]; TNK1 (BioGRID) [PMID 22939624]; TNK2 (IntAct/BioGRID) [PMID 16288044, 22939624, 23729439, 28739485, 31980649]; TNNI3K (IntAct/BioGRID) [PMID 22939624, 32707033]; TNPO1 (IntAct) [PMID 15047060]; TOMM34 (IntAct/BioGRID/HPRD) [PMID 9660753, 19875381, 21360678]; TOMM40 (BioGRID) [PMID 15644312].
HSP90AA1 interacts with TOMM70 (IntAct/BioGRID/HPRD) [PMID 12526792, 20628368, 33990585, 35643212]; TP53 (IntAct/DIP/BioGRID/HPRD) [PMID 10557093, 11297531, 11507088, 11707401, 12427754, 15001357 and 10 more]; TP53RK (BioGRID) [PMID 22939624]; TPM3 (BioGRID) [PMID 16263121, 22863883]; TRADD (IntAct) [PMID 14743216]; TRAF1 (IntAct) [PMID 14743216]; TRAF2 (IntAct/BioGRID/HPRD) [PMID 14743216, 35831314]; TRAF3IP1 (IntAct/BioGRID) [PMID 20391533]; TRAF3IP2 (BioGRID) [PMID 24120361, 25024377]; TRIM10 (BioGRID) [PMID 22939624]; TRIM17 (BioGRID) [PMID 22939624]; TRIM2 (BioGRID) [PMID 22939624]; TRIM23 (BioGRID) [PMID 31189704, 35844135]; TRIM25 (IntAct/BioGRID) [PMID 22810585, 29117863]; TRIM32 (BioGRID) [PMID 22939624]; TRIM36 (BioGRID) [PMID 22939624]; TRIM37 (BioGRID) [PMID 22939624, 33194618]; TRIM41 (BioGRID) [PMID 22939624]; TRIM49 (BioGRID) [PMID 22939624]; TRIM56 (IntAct/BioGRID) [PMID 22939624, 25036637]; TRIM67 (BioGRID) [PMID 36215168]; TRIM7 (BioGRID) [PMID 22939624]; TRIM73 (BioGRID) [PMID 22939624]; TRIM74 (BioGRID) [PMID 22939624]; TSSK1B (IntAct/BioGRID) [PMID 22939624, 32707033].
HSP90AA1 interacts with TSSK2 (IntAct/BioGRID) [PMID 22939624, 32707033]; TSSK3 (BioGRID) [PMID 22939624]; TSSK6 (IntAct/BioGRID) [PMID 15870294, 22939624, 25036637, 32707033, 33961781]; TTC1 (IntAct/BioGRID) [PMID 26496610]; TTC4 (IntAct/BioGRID) [PMID 19875381, 21360678, 25036637]; TTC9C (IntAct/BioGRID) [PMID 19875381, 33961781]; TTI2 (BioGRID) [PMID 20801936]; TTK (BioGRID) [PMID 26804907]; TTR (BioGRID) [PMID 28218749]; TUBA1A (IntAct/BioGRID) [PMID 12621024, 15047060, 21360678, 27291054]; TUBAL3 (IntAct/BioGRID) [PMID 21360678]; TUBB (IntAct/BioGRID/HPRD) [PMID 15047060, 16049941, 21360678]; TUBB2B (IntAct/BioGRID) [PMID 21360678]; TUBB3 (IntAct) [PMID 27291054]; TUBB4B (IntAct/BioGRID) [PMID 21360678, 35271311]; TUBG1 (IntAct/BioGRID) [PMID 10225950, 23443559, 26496610]; TUFM (BioGRID) [PMID 22939629]; TXLNA (BioGRID) [PMID 35831314]; TXN (IntAct) [PMID 32814053]; TXNDC5 (BioGRID) [PMID 22939629]; TXNIP (BioGRID) [PMID 31669268]; TYK2 (BioGRID) [PMID 22939624]; TYMP (BioGRID) [PMID 22480737]; TYRO3 (IntAct/BioGRID) [PMID 22939624, 35384245]; U2AF2 (IntAct/BioGRID) [PMID 26496610, 26641092].
HSP90AA1 interacts with UBA1 (BioGRID) [PMID 16263121]; UBA52 (BioGRID) [PMID 36497031]; UBASH3A (BioGRID) [PMID 31659016]; UBASH3B (BioGRID) [PMID 19380743]; UBB (IntAct/BioGRID) [PMID 15047060, 36497031]; UBC (BioGRID) [PMID 36497031]; UBE2M (BioGRID) [PMID 28581483]; UBE2N (IntAct/BioGRID) [PMID 16307917]; UBL4A (BioGRID) [PMID 23246001]; UBQLN2 (BioGRID) [PMID 30442662]; UCHL1 (BioGRID/HPRD) [PMID 16049941, 18550537, 18635949, 32120844]; UCHL3 (BioGRID) [PMID 30559450]; UCK1 (BioGRID) [PMID 31938050]; UFL1 (BioGRID) [PMID 32807901]; UHRF1 (BioGRID) [PMID 27489107]; ULK1 (BioGRID) [PMID 21855797, 37453059]; ULK3 (IntAct/BioGRID) [PMID 32707033]; UNC45A (IntAct/BioGRID) [PMID 18285346, 19875381, 27888470]; UNC45B (IntAct/BioGRID) [PMID 25036637, 33961781]; UNG (HPRD) [PMID 16049941]; UNK (BioGRID) [PMID 25737280]; UQCRC2 (BioGRID) [PMID 26344197]; URI1 (IntAct/BioGRID) [PMID 19875381]; USP11 (BioGRID) [PMID 33567341]; USP19 (IntAct/BioGRID) [PMID 19875381, 24356957, 26808260, 33094816, 35271311].
HSP90AA1 interacts with USP49 (IntAct) [PMID 25036637]; USP50 (BioGRID) [PMID 20930503]; VARS1 (IntAct/BioGRID) [PMID 26496610]; VCAM1 (IntAct/BioGRID) [PMID 19738201, 22623428]; VCP (BioGRID) [PMID 16621797, 23383273, 31536960, 36300783]; VDAC1 (IntAct) [PMID 15047060]; VDAC2 (IntAct/BioGRID) [PMID 15047060, 31536960]; VDAC3 (IntAct) [PMID 15047060]; VEGFA (BioGRID) [PMID 18211808]; VHL (BioGRID) [PMID 23318261]; VIM (IntAct/BioGRID) [PMID 15047060, 35163593]; VIRMA (BioGRID) [PMID 29507755]; VPS18 (BioGRID) [PMID 22939624]; VPS41 (BioGRID) [PMID 22939624]; VRK3 (BioGRID) [PMID 28927264]; VTCN1 (BioGRID) [PMID 32938586]; WASL (BIND/BioGRID/HPRD) [PMID 15791211]; WDCP (IntAct) [PMID 32814053]; WDR20 (IntAct/BioGRID) [PMID 26496610]; WDR5 (BioGRID) [PMID 35831314]; WDR6 (HPRD) [PMID 11912194]; WDR76 (BioGRID) [PMID 25817432]; WEE2-AS1 (BioGRID) [PMID 36123327]; WNK4 (BioGRID) [PMID 22939624]; WSB2 (BioGRID) [PMID 22939624].
HSP90AA1 interacts with WTAP (BioGRID) [PMID 30143009]; WWP1 (BioGRID) [PMID 22939624]; WWP2 (BioGRID) [PMID 31048545]; XPO1 (BioGRID) [PMID 16263121]; XRCC1 (BioGRID) [PMID 25423885]; XRCC5 (HPRD) [PMID 16212417]; YAF2 (BioGRID) [PMID 27684187]; YAP1 (BioGRID) [PMID 31501420]; YBX1 (IntAct) [PMID 15047060, 26184334]; YES1 (IntAct/BioGRID) [PMID 22939624, 31980649]; YTHDC2 (BioGRID) [PMID 19875381]; YWHAB (BioGRID/HPRD) [PMID 11912194, 31536960, 35831314]; YWHAE (BioGRID/HPRD) [PMID 11912194, 31273033, 31536960, 35831314]; YWHAG (BioGRID) [PMID 35831314]; YWHAH (BioGRID) [PMID 35831314]; YWHAQ (BioGRID) [PMID 35831314]; YWHAZ (IntAct/BioGRID/HPRD) [PMID 11912194, 15161933, 16049941, 31273033, 31536960, 35831314]; ZAP70 (IntAct) [PMID 16888650]; ZBED4 (IntAct/BioGRID) [PMID 22939624, 25036637]; ZBTB17 (BioGRID) [PMID 22939624]; ZBTB18 (IntAct) [PMID 35800763]; ZBTB20 (BioGRID) [PMID 22939624]; ZBTB49 (BioGRID) [PMID 22939624]; ZBTB7A (BioGRID) [PMID 26446488]; ZC3H18 (BioGRID) [PMID 29298432].
HSP90AA1 interacts with ZC3H7B (BioGRID) [PMID 22939624]; ZFP36L2 (BioGRID) [PMID 29449217]; ZFYVE21 (BioGRID) [PMID 20890123]; ZMYM1 (IntAct/BioGRID) [PMID 26496610]; ZNF215 (BioGRID) [PMID 22939624]; ZNF598 (BioGRID) [PMID 28685749]; ZNF74 (BioGRID) [PMID 22939624]; ZRANB1 (BioGRID) [PMID 35944360].
HSP90AA1 is in a complex with AKT1 (CORUM) [PMID 11425855]; ASH2L (CORUM) [PMID 12670868]; ATG16L1 (CORUM) [PMID 14743216]; AZI2 (CORUM) [PMID 14743216]; CALM1 (CORUM) [PMID 17379601]; CALM2 (CORUM) [PMID 17379601]; CALM3 (CORUM) [PMID 17379601]; CCAR1 (CORUM) [PMID 14743216]; CCAR2 (CORUM) [PMID 14743216]; CDC37 (IntAct/CORUM) [PMID 14681455, 14743216, 15001580, 15882985, 18359116, 19387550]; CDKN1A (CORUM) [PMID 15664193]; CHUK (CORUM) [PMID 14743216]; DNAJC7 (CORUM) [PMID 12853476]; FBL (CORUM) [PMID 14743216]; FKBP5 (CORUM) [PMID 14743216]; FKBP8 (CORUM) [PMID 17379601]; FKBPL (CORUM) [PMID 15664193]; GSK3B (CORUM) [PMID 29262861]; HCFC1 (CORUM) [PMID 12670868]; HDAC1 (CORUM) [PMID 12670868]; HDAC2 (CORUM) [PMID 12670868]; HSP90AB1 (CORUM) [PMID 14743216, 15001580]; HSPA4 (CORUM) [PMID 12670868, 14743216]; HSPA5 (CORUM) [PMID 12670868]; HSPA8 (CORUM) [PMID 12670868, 12853476].
HSP90AA1 is in a complex with IKBKB (CORUM) [PMID 14743216]; IKBKE (CORUM) [PMID 14743216]; IKBKG (CORUM) [PMID 14743216]; ILK (CORUM) [PMID 15882985]; KTN1 (CORUM) [PMID 14743216]; MAP2K5 (CORUM) [PMID 14743216]; MAP3K11 (CORUM) [PMID 15001580]; MAP3K14 (CORUM) [PMID 14743216]; MAP3K3 (CORUM) [PMID 14743216]; MAP3K7 (CORUM) [PMID 14743216]; MARK2 (CORUM) [PMID 14743216]; NFKBIB (CORUM) [PMID 14743216]; NMNAT2 (CORUM) [PMID 27254664]; NOS3 (CORUM) [PMID 11425855]; OGT (CORUM) [PMID 12670868]; PDRG1 (CORUM) [PMID 14743216]; PFDN2 (CORUM) [PMID 14743216]; PKM (CORUM) [PMID 29262861]; PTGES3 (CORUM) [PMID 16403413]; RBBP4 (CORUM) [PMID 12670868]; RBBP7 (CORUM) [PMID 12670868]; RPL30 (CORUM) [PMID 14743216]; RPL4 (CORUM) [PMID 14743216]; RPL6 (CORUM) [PMID 14743216]; RPL8 (CORUM) [PMID 14743216].
HSP90AA1 is in a complex with RPS11 (CORUM) [PMID 14743216]; RPS13 (CORUM) [PMID 14743216]; SAP30 (CORUM) [PMID 12670868]; SETD1A (CORUM) [PMID 12670868]; SIN3A (CORUM) [PMID 12670868]; SIN3B (CORUM) [PMID 12670868]; SP1 (CORUM) [PMID 12670868]; SUDS3 (CORUM) [PMID 12670868]; TAB1 (CORUM) [PMID 14743216]; TAB2 (CORUM) [PMID 14743216]; TAB3 (CORUM) [PMID 14743216]; TANK (CORUM) [PMID 14743216]; TBK1 (CORUM) [PMID 14743216]; TBKBP1 (CORUM) [PMID 14743216]; TRAF2 (CORUM) [PMID 14743216]; TRAF7 (CORUM) [PMID 14743216]; TXLNA (CORUM) [PMID 14743216]; WDR5 (CORUM) [PMID 12670868]; YWHAB (CORUM) [PMID 14743216]; YWHAE (CORUM) [PMID 14743216]; YWHAG (CORUM) [PMID 14743216]; YWHAH (CORUM) [PMID 14743216]; YWHAQ (CORUM) [PMID 14743216]; YWHAZ (CORUM) [PMID 14743216].